Organism: Mus musculus
Source: Mouse Genome Informatics, Mammalian Phenotype annotations of single-gene genotypes

Genes whose perturbation gives this phenotype (1):
- Bmper (BMP-binding endothelial regulator): Bmper<tm1Ysas>/Bmper<tm1Ysas> PMID:17035289

Phenotype: abnormal pubis body morphology
any structural anomaly of the flattened medial portion of the pubic bone entering into the pubic symphysis; superior and inferior rami extend from it; the body forms one-fifth of the acetabulum, contributing by its external surface both to the lunate surface and the acetabular fossa; its internal surface enters into the formation of the wall of the lesser pelvis and gives origin to a portion of the obturator internus
Identifier: MP:0030844
Synonyms: abnormal pubic body morphology; abnormal pubic bone body morphology
Parent terms: is a abnormal pubis morphology
